STICTIC ACID
Homo sapiens, Harmonizome dataset DGIdb Drug Targets 2026

Link: https://dgidb.org/results?searchType=drug&searchTerms=STICTIC ACID
Set type: drug
Association: protein-drug associations by data aggregation and curation
Measurement: association by data aggregation

Genes (18):
- SUMO1 (small ubiquitin like modifier 1)
- CASP7 (caspase 7)
- CASP6 (caspase 6)
- WRN (WRN RecQ like helicase)
- POLH (DNA polymerase eta)
- RECQL (RecQ like helicase)
- APEX1 (apurinic/apyrimidinic endodeoxyribonuclease 1)
- POLB (DNA polymerase beta)
- FEN1 (flap structure-specific endonuclease 1)
- USP1 (ubiquitin specific peptidase 1)
- POLI (DNA polymerase iota)
- HPGD (15-hydroxyprostaglandin dehydrogenase)
- POLK (DNA polymerase kappa)
- BAZ2B (bromodomain adjacent to zinc finger domain 2B)
- KDM4A (lysine demethylase 4A)
- MAPT (microtubule associated protein tau)
- VDR (vitamin D receptor)
- CYP3A4 (cytochrome P450 family 3 subfamily A member 4)
